tripeptide transmembrane transporter activity
Saccharomyces cerevisiae S288C, Gene Ontology annotations

Enables the transfer of a tripeptide, a compound containing three amino acids linked together by peptide bonds, from one side of a membrane to the other.

Identifier: GO:0042937
Parent terms: is a oligopeptide transmembrane transporter activity
Child terms with annotated genes: glutathione transmembrane transporter activity (1)
Aspect: molecular function
Evidence codes: IBA biological aspect of ancestor; IDA direct assay

Genes annotated directly (1):
- PTR2 (Ptr2p): enables, IDA PMID:16096264; IBA

Further genes annotated to more specific terms (1):
- GEX1 (glutathione exchanger)
